negative regulation of cell cycle process
Rattus norvegicus, Gene Ontology annotations

Any process that decreases the rate, frequency or extent of a cellular process that is involved in the progression of biochemical and morphological phases and events that occur in a cell during successive cell replication or nuclear replication events.

Identifier: GO:0010948
Parent terms: is a regulation of cell cycle process; is a negative regulation of cell cycle
Regulates: negatively regulates cell cycle process
Child terms with annotated genes: negative regulation of cytokinesis (7); negative regulation of DNA endoreduplication (1); negative regulation of meiotic nuclear division (12); negative regulation of mitotic nuclear division (35); negative regulation of sister chromatid cohesion (6); negative regulation of centrosome cycle (12); negative regulation of chromosome segregation (30); negative regulation of G0 to G1 transition (10); negative regulation of mitotic spindle assembly checkpoint signaling (5); negative regulation of cell cycle phase transition (249); negative regulation of nuclear cell cycle DNA replication (1); negative regulation of centriole-centriole cohesion (1); negative regulation of G1 to G0 transition (1); negative regulation of centriole elongation (3); negative regulation of meiotic cell cycle process involved in oocyte maturation (7); negative regulation of mitotic DNA damage checkpoint (1); negative regulation of mitotic chromosome condensation (2)
Aspect: biological process
Further genes annotated only to more specific terms: 308
Evidence codes: IEA electronic annotation; ISO sequence orthology; ISS sequence or structural similarity

Genes annotated directly (3):
- Fbxo43 (F-box protein 43): involved in, ISS; IEA; ISO
- Fbxo5 (F-box protein 5): involved in, IEA
- Gper1 (G protein-coupled estrogen receptor 1): involved in, ISO
